Relations of Saccharomyces cerevisiae RAD53 in curated interaction databases, through Pathway Commons

RAD53 interacts with AMD1 (BioGRID) [PMID 16319894]; CAP1 (IntAct) [PMID 16429126]; CAP2 (IntAct) [PMID 16429126]; CCR4 (BioGRID) [PMID 29158339]; CDC10 (BioGRID) [PMID 17130285, 20489023]; CDC45 (BioGRID) [PMID 20733106]; CDC7 (BioGRID) [PMID 18372119, 20733106, 23564203]; CMD1 (IntAct) [PMID 16429126]; CST6 (BioGRID) [PMID 17130285]; DBF4 (IntAct/BioGRID) [PMID 10049915, 12441400, 16107698, 20436286, 20835227, 21098477 and 4 more]; DPH1 (IntAct) [PMID 16429126]; DPH2 (IntAct) [PMID 16429126]; GID8 (IntAct/BioGRID) [PMID 11805837]; IMD4 (IntAct) [PMID 16429126]; MCM5 (IntAct/BioGRID) [PMID 16429126]; MCM7 (IntAct) [PMID 16429126]; MDH1 (IntAct/BioGRID) [PMID 11805837]; MLC1 (IntAct) [PMID 16429126]; MRC1 (BioGRID) [PMID 17130285, 19457865]; MUS81 (IntAct/BioGRID) [PMID 11805837]; NET1 (BioGRID) [PMID 17130285]; OGG1 (IntAct) [PMID 16554755]; PIN4 (IntAct/BioGRID) [PMID 15024067]; PWP1 (IntAct) [PMID 16429126]; RAD52 (IntAct) [PMID 20489023].
RAD53 interacts with RAD9 (IntAct/BioGRID) [PMID 9657725, 9734355, 9755168, 10518219, 10688190, 10993733 and 18 more]; RNR2 (IntAct) [PMID 16429126]; RNR4 (IntAct) [PMID 16429126]; SAE2 (BioGRID) [PMID 25762720]; SMC3 (IntAct/BioGRID) [PMID 11805837]; SML1 (BioGRID) [PMID 19457865]; SRC1 (BioGRID) [PMID 17130285]; SSA1 (IntAct) [PMID 19536198]; SSA2 (IntAct) [PMID 19536198]; TOM1 (BioGRID) [PMID 19578373]; URB2 (IntAct) [PMID 16554755].